Organism: Drosophila melanogaster
Source: Gene Ontology annotations
Aspect: cellular component
Evidence codes: IBA biological aspect of ancestor; IEA electronic annotation; ISS sequence or structural similarity

Genes annotated directly (4):
- abo (abnormal oocyte): part of, IBA
- CG30496 (uncharacterized protein): part of, ISS; IBA
- Roc1a (Regulator of cullins 1a): part of, IBA
- Roc1b (Regulator of cullins 1b): part of, IBA

Genes annotated directly: part of, IEA (6):
- Cul1 (Cullin 1)
- Cul3 (Cullin 3)
- Cul5 (Cullin 5)
- Cul4 (Cullin 4)
- Cul2 (Cullin 2)
- Skp2 (S-phase kinase-associated protein 2)

Further genes annotated to more specific terms (113):
adp, ago, APC10, APC4, APC7, bard, Cdc16, Cdc23, Cdc27, CG10516, CG11044, CG11658, CG12084, CG12402, CG12520, CG13085, CG13088, CG13766, CG14316, CG14891, CG14937, CG15097, CG1523, CG15237, CG15412,
CG17754, CG1812, CG2247, CG30466, CG31633, CG31687, CG31855, CG32085, CG32221, CG3226, CG33969, CG33981, CG34025, CG3457, CG42233, CG42784, CG43064, CG4911, CG5003, CG5961, CG6325, CG7148, CG7275, CG7707, CG8001,
CG8272, CG9003, CG9316, CG9426, CG9945, Cks30A, Cks85A, cort, Cul6, dbo, DCAF12, dmpd, Dora, EloB, EloC, Fbl6, Fbw5, Fbxl4, Fbxl7, FBXO11, Fbxo42, FipoQ, fsd, Fsn, fzr,
fzr2, fzy, gcl, gus, ida, inc, jet, Kdm2, Keap1, kel, klhl10, KLHL18, lmgA, Lztr1, m-cup, mahj, morgue, mr, ntc, ohgt, pall, Pat1, Ppa, Rca1, rdx,
Roc2, ScsbetaA, shtd, SkpA, SkpB, SkpC, SkpD, SkpE, SkpF, slim, slmb, SP555, Vhl

GO term: cullin-RING ubiquitin ligase complex
Any ubiquitin ligase complex in which the catalytic core consists of a member of the cullin family and a RING domain protein; the core is associated with one or more additional proteins that confer substrate specificity.
Identifier: GO:0031461
Synonyms: CRL complex; cullin complex
Parent terms: is a ubiquitin ligase complex
Child terms with annotated genes: anaphase-promoting complex (18); SCF ubiquitin ligase complex (65); Cul2-RING ubiquitin ligase complex (11); Cul3-RING ubiquitin ligase complex (20); Cul5-RING ubiquitin ligase complex (4); Cul4-RING E3 ubiquitin ligase complex (15)
